Relations of Homo sapiens NUTM2D in curated interaction databases, through Pathway Commons

NUTM2D interacts with APEX1 (BioGRID) [PMID 28986522]; HNRNPH1 (BioGRID) [PMID 26760575].